microRNA set: histone H3K4me/H3K4me2/H3K4me3 demethylase activity (GO:0034647)
Species: Homo sapiens
Database: miEAA, GO Annotations indirect mature

microRNAs (179):
hsa-miR-1261 hsa-miR-6890-3p hsa-miR-559 hsa-miR-1229-5p hsa-miR-130b-5p hsa-miR-505-3p hsa-miR-520g-5p hsa-miR-576-5p hsa-miR-548aj-3p hsa-miR-548ap-5p hsa-miR-6854-5p hsa-miR-181d-5p hsa-miR-1307-3p hsa-miR-548ad-5p hsa-miR-3666 hsa-miR-548ae-3p hsa-miR-548aq-3p hsa-miR-4284 hsa-miR-96-5p hsa-miR-539-5p hsa-miR-513b-3p hsa-miR-3132 hsa-miR-195-5p hsa-miR-548d-5p hsa-miR-421
hsa-miR-5684 hsa-miR-342-5p hsa-miR-31-5p hsa-miR-548a-5p hsa-miR-548au-5p hsa-miR-221-5p hsa-miR-548b-5p hsa-miR-181a-5p hsa-miR-522-5p hsa-miR-152-3p hsa-miR-449b-5p hsa-miR-548bb-5p hsa-miR-6809-3p hsa-miR-548w hsa-miR-197-5p hsa-miR-3171 hsa-miR-7-5p hsa-let-7c-5p hsa-miR-1911-3p hsa-miR-26b-5p hsa-miR-541-5p hsa-miR-182-5p hsa-miR-548x-3p hsa-miR-548ae-5p hsa-miR-766-3p
hsa-miR-6849-5p hsa-miR-6809-5p hsa-miR-517-5p hsa-miR-6124 hsa-miR-424-5p hsa-miR-197-3p hsa-miR-3128 hsa-miR-3185 hsa-miR-548am-5p hsa-miR-618 hsa-miR-548y hsa-miR-548az-5p hsa-miR-19b-3p hsa-miR-4778-3p hsa-miR-4709-5p hsa-miR-296-3p hsa-miR-148a-3p hsa-miR-548as-5p hsa-miR-4485-5p hsa-miR-335-5p hsa-miR-515-5p hsa-miR-6501-3p hsa-miR-1271-5p hsa-miR-6868-5p hsa-miR-503-5p
hsa-miR-7159-5p hsa-miR-1304-3p hsa-miR-548h-5p hsa-miR-137-3p hsa-miR-4634 hsa-miR-19a-3p hsa-miR-383-3p hsa-miR-548ab hsa-miR-548ar-5p hsa-miR-24-3p hsa-miR-519c-5p hsa-miR-2278 hsa-miR-301b-3p hsa-miR-34a-5p hsa-miR-548t-5p hsa-miR-518d-5p hsa-miR-518e-5p hsa-miR-523-5p hsa-miR-29c-3p hsa-miR-29a-3p hsa-miR-548d-3p hsa-miR-4662a-5p hsa-miR-519e-5p hsa-miR-376b-5p hsa-let-7i-5p
hsa-miR-16-5p hsa-miR-181b-5p hsa-miR-4664-5p hsa-miR-4263 hsa-miR-651-3p hsa-miR-5190 hsa-miR-130a-3p hsa-miR-548au-3p hsa-miR-6753-5p hsa-miR-4477b hsa-miR-548ay-5p hsa-miR-376c-5p hsa-miR-6783-3p hsa-miR-3681-5p hsa-miR-548n hsa-miR-4681 hsa-miR-495-3p hsa-miR-520g-3p hsa-miR-548bb-3p hsa-miR-4753-3p hsa-miR-4772-3p hsa-miR-4638-5p hsa-miR-548h-3p hsa-miR-3115 hsa-miR-4797-5p
hsa-miR-181c-5p hsa-miR-548i hsa-miR-454-3p hsa-miR-548j-5p hsa-miR-194-5p hsa-miR-6792-5p hsa-miR-518f-5p hsa-miR-449a hsa-miR-1343-3p hsa-miR-548am-3p hsa-miR-136-5p hsa-miR-301a-3p hsa-miR-4295 hsa-miR-136-3p hsa-miR-548j-3p hsa-miR-340-5p hsa-miR-548ac hsa-miR-15b-5p hsa-miR-629-3p hsa-miR-548o-5p hsa-miR-2467-3p hsa-miR-130b-3p hsa-miR-3678-3p hsa-miR-7150 hsa-miR-3925-3p
hsa-miR-3123 hsa-miR-548ah-3p hsa-miR-548c-5p hsa-miR-34c-5p hsa-miR-148b-3p hsa-miR-6741-3p hsa-miR-218-5p hsa-miR-548aq-5p hsa-miR-155-5p hsa-miR-519a-5p hsa-miR-497-5p hsa-miR-4655-5p hsa-miR-615-3p hsa-miR-3925-5p hsa-miR-15a-5p hsa-miR-519b-5p hsa-miR-548z hsa-miR-5688 hsa-miR-520h hsa-miR-204-5p hsa-miR-548ak hsa-miR-6838-5p hsa-miR-8073 hsa-miR-5583-3p hsa-miR-4704-3p
hsa-miR-4276 hsa-miR-520c-5p hsa-miR-4796-3p hsa-miR-526a-5p
